tff3
Homo sapiens, Harmonizome dataset GeneRIF Biological Term Annotations

trefoil factor 3 (intestinal). Members of the trefoil family are characterized by having at least one copy of the trefoil motif, a 40-amino acid domain that contains three conserved disulfides. They are stable secretory proteins expressed in gastrointestinal mucosa. Their functions are not defined, but they may protect the mucosa from insults, stabilize the mucus layer and affect healing of the epithelium. This gene is expressed in goblet cells of the intestines and colon. This gene and two other related trefoil family member genes are found in a cluster on chromosome 21. [provided by RefSeq, Jul 2008] (NCBI Entrez Gene Database, 7033)

Set type: biological term
Association: gene-biological term associations from literature-supported statements describing functions of genes
Measurement: association by literature curation

Genes (33):
- DMBT1 (deleted in malignant brain tumors 1)
- KRAS (KRas proto-oncogene, GTPase)
- CA12 (carbonic anhydrase 12)
- LGALS3 (galectin 3)
- IL6 (interleukin 6)
- AKT1 (AKT serine/threonine kinase 1)
- ESR1 (estrogen receptor 1)
- CRABP1 (cellular retinoic acid binding protein 1)
- STAT6 (signal transducer and activator of transcription 6)
- BIRC5 (baculoviral IAP repeat containing 5)
- FOXA1 (forkhead box A1)
- DEFB4A (defensin beta 4A)
- IGF2BP3 (insulin like growth factor 2 mRNA binding protein 3)
- TLR2 (toll like receptor 2)
- STT3A (STT3 oligosaccharyltransferase complex catalytic subunit A)
- ERG (ETS transcription factor ERG)
- PGR (progesterone receptor)
- MUC2 (mucin 2, oligomeric mucus/gel-forming)
- PIK3CG (phosphatidylinositol-4,5-bisphosphate 3-kinase catalytic subunit gamma)
- MUC5AC (mucin 5AC, oligomeric mucus/gel-forming)
- TFF3 (trefoil factor 3)
- TACC1 (transforming acidic coiled-coil containing protein 1)
- TFF1 (trefoil factor 1)
- TMPRSS2 (transmembrane serine protease 2)
- NIBAN1 (niban apoptosis regulator 1)
- TFF2 (trefoil factor 2)
- APC (APC regulator of Wnt signaling pathway)
- ERBB2 (erb-b2 receptor tyrosine kinase 2)
- STAT3 (signal transducer and activator of transcription 3)
- TEAD4 (TEA domain transcription factor 4)
- CXCL8 (C-X-C motif chemokine ligand 8)
- VEGFA (vascular endothelial growth factor A)
- DEFB104A (defensin beta 104A)
